telomerase RNA binding
Homo sapiens, Harmonizome dataset GO Molecular Function Annotations 2023

Interacting selectively and non-covalently with the telomerase RNA template or to RNA complementary to it. (Gene Ontology, GO_0070034)

Link: http://amigo.geneontology.org/amigo/term/GO:0070034
Set type: molecular function
Association: gene-molecular function associations from curated gene annotations
Measurement: association by literature curation

Genes (22):
- SNRPD3 (small nuclear ribonucleoprotein D3 polypeptide)
- HNRNPC (heterogeneous nuclear ribonucleoprotein C)
- DKC1 (dyskerin pseudouridine synthase 1)
- TNIP1 (TNFAIP3 interacting protein 1)
- XRN1 (5'-3' exoribonuclease 1)
- HNRNPU (heterogeneous nuclear ribonucleoprotein U)
- SNRPB (small nuclear ribonucleoprotein polypeptides B and B1)
- PARN (poly(A)-specific ribonuclease)
- NOP10 (NOP10 ribonucleoprotein)
- TENT4B (terminal nucleotidyltransferase 4B)
- TERT (telomerase reverse transcriptase)
- CNGB1 (cyclic nucleotide gated channel subunit beta 1)
- NHP2 (NHP2 ribonucleoprotein)
- SMG7 (SMG7 nonsense mediated mRNA decay factor)
- SMG5 (SMG5 nonsense mediated mRNA decay factor)
- PTEN (phosphatase and tensin homolog)
- SMG6 (SMG6 nonsense mediated mRNA decay factor)
- PINX1 (PIN2 (TERF1) interacting telomerase inhibitor 1)
- DCP2 (decapping mRNA 2)
- WRAP53 (WD repeat containing antisense to TP53)
- DHX36 (DEAH-box helicase 36)
- EXOSC10 (exosome component 10)
